# Jackson-Weiss syndrome

Organism: Rattus norvegicus
Source: Rat Genome Database disease ontology annotations
Evidence codes: ISO sequence orthology

A syndrome characterized by craniosynostosis, midfacial hypoplasia, and foot malformations that has material basis in heterozygous mutation in the FGFR2 gene on chromosome 10q26.13.

Genes annotated directly (2):
- Fgfr1 (Fibroblast growth factor receptor 1): ISO from CTD; ISO from OMIM; ISO from ClinVar PMID:10861678
- Fgfr2 (fibroblast growth factor receptor 2): ISO from CTD; ISO from OMIM; ISO from ClinVar PMID:10067911; 1 more

Identifier: DOID:0111337
Synonyms: acrocephalosyndactyly Jackson Weiss type; craniosynostosis, midfacial hypoplasia, and foot abnormalities; craniosynostosis-midfacial hypoplasia-foot abnormalities syndrome; enlarged great toes and craniofacial abnormalities; JWS
Parent terms: is a autosomal recessive disease; is a syndrome; is a craniosynostosis; is a Congenital Foot Deformities
